microRNA set: MAPT
Species: Homo sapiens
Database: miEAA, miRTarBase mature

microRNAs (23):
hsa-miR-1915-5p, hsa-miR-2276-3p, hsa-miR-3157-3p, hsa-miR-34c-5p, hsa-miR-3677-5p, hsa-miR-3926, hsa-miR-4312, hsa-miR-4527, hsa-miR-4772-3p, hsa-miR-4793-5p, hsa-miR-4796-3p, hsa-miR-518a-5p, hsa-miR-520g-3p, hsa-miR-520h, hsa-miR-527, hsa-miR-548q, hsa-miR-548s, hsa-miR-6503-5p, hsa-miR-6741-5p, hsa-miR-6886-3p, hsa-miR-8063, hsa-miR-874-3p, hsa-miR-938
